Gene list: Adult Acute Lymphocytic Leukemia
Species: Homo sapiens
Database: Enrichr library DisGeNET
Set type: genes associated with a disease
Resource: https://www.disgenet.org

Genes (120):
- RBMS3 (RNA binding motif single stranded interacting protein 3)
- PTBP1 (polypyrimidine tract binding protein 1)
- BCL2 (BCL2 apoptosis regulator)
- HRX (Hyperreflexia)
- CNDP2 (carnosine dipeptidase 2)
- CYP2E1 (cytochrome P450 family 2 subfamily E member 1)
- SCT (secretin)
- EBI3 (Epstein-Barr virus induced 3)
- KRT7 (keratin 7)
- MIR144 (microRNA 144)
- DDC (dopa decarboxylase)
- CD19 (CD19 molecule)
- ERBB2 (erb-b2 receptor tyrosine kinase 2)
- MTRR (5-methyltetrahydrofolate-homocysteine methyltransferase reductase)
- TP53 (tumor protein p53)
- PGP (phosphoglycolate phosphatase)
- PRDM2 (PR/SET domain 2)
- INTS6 (integrator complex subunit 6)
- MTX1 (metaxin 1)
- HSPB1 (heat shock protein family B (small) member 1)
- NF1 (neurofibromin 1)
- MTR (5-methyltetrahydrofolate-homocysteine methyltransferase)
- H19 (H19 imprinted maternally expressed transcript)
- TRDC (T cell receptor delta constant)
- PAX5 (paired box 5)
- CDK4 (cyclin dependent kinase 4)
- CD33 (CD33 molecule)
- TYMS (thymidylate synthetase)
- IKZF1 (IKAROS family zinc finger 1)
- MTHFR (methylenetetrahydrofolate reductase)
- JAK2 (Janus kinase 2)
- LHCGR (luteinizing hormone/choriogonadotropin receptor)
- EZH2 (enhancer of zeste 2 polycomb repressive complex 2 subunit)
- RFC1 (replication factor C subunit 1)
- TRDJ1 (T cell receptor delta joining 1)
- CDKN2B (cyclin dependent kinase inhibitor 2B)
- POLG (DNA polymerase gamma, catalytic subunit)
- CCN2 (cellular communication network factor 2)
- KMT2A (lysine methyltransferase 2A)
- PNO1 (partner of NOB1 homolog)
- CRLF2 (cytokine receptor like factor 2)
- ABCB1 (ATP binding cassette subfamily B member 1)
- TRBV20OR9-2 (T cell receptor beta variable 20/OR9-2 (non-functional))
- PBX1 (PBX homeobox 1)
- BCR (BCR activator of RhoGEF and GTPase)
- SHMT1 (serine hydroxymethyltransferase 1)
- TRA (T cell receptor alpha locus)
- LIPA (lipase A, lysosomal acid type)
- CEBPE (CCAAT enhancer binding protein epsilon)
- RUNX1 (RUNX family transcription factor 1)
- GATA3 (GATA binding protein 3)
- CDKN1C (cyclin dependent kinase inhibitor 1C)
- TRDD3 (T cell receptor delta diversity 3)
- KIT (KIT proto-oncogene, receptor tyrosine kinase)
- IL15 (interleukin 15)
- CDKN2A (cyclin dependent kinase inhibitor 2A)
- RASSF10 (Ras association domain family member 10)
- FUT4 (fucosyltransferase 4)
- EVPL (envoplakin)
- CORO1A (coronin 1A)
- EIF3E (eukaryotic translation initiation factor 3 subunit E)
- IGK (immunoglobulin kappa locus)
- MYCN (MYCN proto-oncogene, bHLH transcription factor)
- FOXL2 (forkhead box L2)
- TAL1 (TAL bHLH transcription factor 1, erythroid differentiation factor)
- ASRGL1 (asparaginase and isoaspartyl peptidase 1)
- WT1 (WT1 transcription factor)
- SRRM2 (serine/arginine repetitive matrix 2)
- JAK1 (Janus kinase 1)
- ATM (ATM serine/threonine kinase)
- CYP1A1 (cytochrome P450 family 1 subfamily A member 1)
- RUNX2 (RUNX family transcription factor 2)
- OPN1SW (opsin 1, short wave sensitive)
- CCL2 (C-C motif chemokine ligand 2)
- CD34 (CD34 molecule)
- IL18R1 (interleukin 18 receptor 1)
- LMO1 (LIM domain only 1)
- FLT3 (fms related receptor tyrosine kinase 3)
- MTTP (microsomal triglyceride transfer protein)
- AFF1 (ALF transcription elongation factor 1)
- ETV6 (ETS variant transcription factor 6)
- HSPB3 (heat shock protein family B (small) member 3)
- RASSF6 (Ras association domain family member 6)
- KDM5A (lysine demethylase 5A)
- TWIST2 (twist family bHLH transcription factor 2)
- MBD2 (methyl-CpG binding domain protein 2)
- APC (APC regulator of Wnt signaling pathway)
- MYC (MYC proto-oncogene, bHLH transcription factor)
- MDM2 (MDM2 proto-oncogene)
- GPC3 (glypican 3)
- SCLY (selenocysteine lyase)
- CD44 (CD44 molecule (IN blood group))
- HSPB2 (heat shock protein family B (small) member 2)
- SLC3A2 (solute carrier family 3 member 2)
- MME (membrane metalloendopeptidase)
- IGH (immunoglobulin heavy locus)
- MYCBP2 (MYC binding protein 2)
- IL2RA (interleukin 2 receptor subunit alpha)
- NEO1 (neogenin 1)
- ALL1 (Leukemia, acute lymphocytic, susceptibility to, 1)
- DHFR (dihydrofolate reductase)
- TRD (T cell receptor delta locus)
- MLH1 (mutL homolog 1)
- NCAM1 (neural cell adhesion molecule 1)
- NEUROG1 (neurogenin 1)
- CD24 (CD24 molecule)
- ISG20 (interferon stimulated exonuclease gene 20)
- ABL1 (ABL proto-oncogene 1, non-receptor tyrosine kinase)
- CCND1 (cyclin D1)
- PTEN (phosphatase and tensin homolog)
- ANPEP (alanyl aminopeptidase, membrane)
- LEF1 (lymphoid enhancer binding factor 1)
- DAPK1 (death associated protein kinase 1)
- XRCC5 (X-ray repair cross complementing 5)
- ABCG2 (ATP binding cassette subfamily G member 2 (JR blood group))
- FHIT (fragile histidine triad diadenosine triphosphatase)
- GFAP (glial fibrillary acidic protein)
- CNTNAP1 (contactin associated protein 1)
- RBP2 (retinol binding protein 2)
- SPP1 (secreted phosphoprotein 1)
